Structure: antennal nerve
Species: Drosophila melanogaster
Database: Alliance of Genome Resources curated wild-type expression
Description: Nerve that carries axons to the adult or larval antennal lobe.
Identifier: FBbt:00006045
Synonyms: AN
Parent terms: is a supraesophageal nerve
Child terms with annotated genes: adult antennal nerve (10); glial cell of adult antennal nerve (1)

Genes expressed here (6):
- ptc (patched): (adult stage, immunohistochemistry) PMID:19635474
- for (foraging): (adult stage, immunohistochemistry) PMID:17701979
- sd (scalloped): (adult stage, in situ reporter)
- yuri (yuri gagarin): (adult stage, in situ reporter) PMID:16594976
- Wnt5 (Wnt oncogene analog 5): (pupal stage P5, in situ reporter) PMID:25378162; (pupal stage P6, in situ reporter) PMID:25378162
- robo1 (roundabout 1): (pupal stage, immunohistochemistry) PMID:15056612

Further genes annotated to more specific terms (10):
ChAT, e, Galphao, Galphas, NaCP60E, qvr, Sh, tim, trp, yin
